Organism: Homo sapiens
Source: ChEA3 tissue library, circulatory
Content: genes co-expressed with the factor in samples of this tissue

Co-expressed genes (300):
ESS2, TPRN, ZNF653, HSF1, MEN1, ZNF205, ZNF524, TAB1, CPTP, CHMP6, CTB-50L17.10, ZNF282, SHARPIN, MAP2K2, FAAP100, ZNF775, SPINDOC, REXO4, VPS37D, TCEA2, MED16, GORASP1, NADK, ATXN7L3, VPS9D1,
ZNF446, ZNF512B, UBTD1, TMEM115, DAPK3, RHBDD3, XAB2, CDC34, TBKBP1, ZNF581, STARD3, HGS, NDOR1, METTL25B, GPS1, TRIP6, NFKBIL1, GTF2F1, MVB12A, SIRT6, BAHD1, GNB2, RNF31, CCDC106, ZFTRAF1,
RGS19, WDR24, IRF2BP1, RAB5C, GAS2L1, TMEM259, TEPSIN, ANAPC2, DCAF15, BCAT2, SGTA, CLPP, NAT14, BORCS6, ZNHIT2, PGAP6, PPP1R35, ATG4B, FIZ1, SLX9, COASY, TRABD, RBM42, GFER, PGLS,
NECTIN2, SHKBP1, PYCR2, CCDC85B, CDC37, TRMT1, FBXW9, GTF2H4, DGKZ, FASTK, ZNF628, MCRIP1, ZNF598, MPND, PPP1R37, R3HDM4, TOP3B, TMEM102, TBC1D22A, ZNF837, PEX14, SIRT3, FZR1, ARRDC1, EFNA3,
SPHK2, SSBP4, SH3GL1, MAPK12, ZBTB45, USP21, PTOV1, OVCA2, APBB1, B3GALT6, COPE, SPATA20, MICALL1, CPSF1, LRSAM1, PAOX, PHF23, SPATC1L, XKR8, ENKD1, INPP5E, SLC9A5, TAFAZZIN, FBXL19, ST3GAL3,
PEX10, LRRC14, TBC1D9B, ZDHHC8, DPP7, ZNF513, STRN4, HDAC10, UCKL1, AKAP8L, FAM53A, PTDSS2, ARMC7, KAT2A, RFNG, BTBD2, RNPEPL1, DDRGK1, MAP3K10, PARS2, ABHD8, PPCDC, CLCN7, SAMD10, ZFYVE19,
TMEM161A, TMEM86B, SCRIB, POLRMT, UNC119, HS1BP3, BBC3, TSC22D4, MAP7D1, CSNK1G2, GPR137, CORO1B, KIAA2013, CBARP, ZNF428, MLST8, ZBTB42, FRS3, GIPC1, PPP1R12C, POLL, SNRNP70, MAPK7, NELFB, GPX1,
UBE2J2, SELENOO, MYL6B, TRIP10, FKBPL, C1orf35, DXO, CC2D1A, RITA1, LRRC75B, CCDC61, HEXIM2, ZNF580, ZGLP1, SLC4A2, ADAT3, MRPL38, RPL19, PWWP2B, TAF6L, DHX34, RBCK1, CERS1, INO80E, CACNB3,
ASMTL, BAD, TUT1, ETNK2, MOSPD3, CCDC71, GPR108, JMJD7, GLI4, ELMO3, PIAS4, BORCS8-MEF2B, URAHP, UCN, FBXO10, MED25, CYSRT1, TBC1D13, PPP6R1, CCDC183, SLC75A1, DUSP8P5, ATP6AP1, ZNF358, KXD1,
AK1, FNDC11, MAP1S, MAPK11, POLR2E, AP5Z1, GRN, ST6GALNAC4, UBALD1, CUEDC2, ZNF687, INTS5, NSMF, FKBP8, ARL8A, KCTD17, PRR14, LEMD2, OXLD1, THAP4, TMEM240, GALE, CEL, REPIN1, WBP1,
EPN1, OGFOD2, CTXN1, MOB2, ZBTB48, DECR2, CACTIN, MTG1, SLC45A1, XRCC1, SDF4, SNORC, BSG, GNL1, ZNF579, DNAJC4, CLDN15, ZDHHC1, MGAT4B, HDAC7, INPPL1, SOX15, DNM2, ZNF76, MEPCE,
IKBKG, USP20, TOR4A, PAK4, RFXANK, TRMT2A, SART1, GRINA, NME3, BAG6, HYAL3, RAC3, RNF208, CSNK1D, HSD17B1, SSNA1, ABCF3, ARHGEF1, NUBP2, RAPGEFL1, SH3GL1P3, NAPA, MAP1LC3A, STX5, CCDC137

Transcription factor: ZNF768 (zinc finger protein 768)
